Organism: Xenopus tropicalis
Source: Gene Ontology annotations
Aspect: biological process
Evidence codes: IBA biological aspect of ancestor

Genes annotated directly (1):
- pik3r6 (phosphoinositide-3-kinase regulatory subunit 6): involved in, IBA

Further genes annotated to more specific terms (12):
- LOC116410508 (uncharacterized LOC116410508)
- crtam (cytotoxic and regulatory T cell molecule)
- LOC116410509 (natural cytotoxicity triggering receptor 3-like)
- LOC116410507 (natural cytotoxicity triggering receptor 3-like)
- LOC100490602 (natural cytotoxicity triggering receptor 3)
- cadm1 (cell adhesion molecule 1)
- LOC116410504 (natural cytotoxicity triggering receptor 3-like)
- LOC116410505 (natural cytotoxicity triggering receptor 3-like)
- rasgrp1 (RAS guanyl releasing protein 1)
- ncr3 (natural cytotoxicity triggering receptor 3)
- MGC147231 (uncharacterized protein MGC147231)
- LOC101734126 (cell adhesion molecule 2-like)

GO term: regulation of natural killer cell mediated cytotoxicity
Any process that modulates the frequency, rate, or extent of natural killer cell mediated cytotoxicity.
Identifier: GO:0042269
Synonyms: regulation of natural killer cell mediated cell death; regulation of natural killer cell mediated cell killing; regulation of NK cell mediated cell death; regulation of NK cell mediated cell killing
Parent terms: is a regulation of leukocyte mediated cytotoxicity; is a regulation of natural killer cell mediated immunity
Regulates: regulates natural killer cell mediated cytotoxicity
Child terms with annotated genes: regulation of natural killer cell mediated cytotoxicity directed against tumor cell target (1); positive regulation of natural killer cell mediated cytotoxicity (12)
